VEGFR1/FLT1
Homo sapiens, PTMsigDB

Category: kinase substrate sites curated by PhosphoSitePlus

Substrates and sites (2):
- FLT1 (fms related receptor tyrosine kinase 1): Y1327; Y1213; Y1169; Y1333; Y1242
- GLO1 (glyoxalase I): Y136
